Organism: Escherichia coli K-12
Source: iModulonDB, PRECISE 278
Method: independent component analysis of RNA-seq profiles; genes with weights of opposite sign move in opposite directions

Genes (2):
- cspA (cold shock protein CspA): weight +0.223
- lpxP (palmitoleoyl acyltransferase): weight +0.179

iModulon: uncharacterized-3
Function: Unknown Function
Category: Uncharacterized
